Organism: Mus musculus
Source: miEAA, GO Annotations indirect mature

microRNAs (5):
- mmu-miR-126a-3p
- mmu-miR-126a-5p
- mmu-miR-155-5p
- mmu-miR-1894-5p
- mmu-miR-9-5p

microRNA set: pro-T cell differentiation (GO:0002572)
